Gene list: Ondansetron
Species: Homo sapiens
Database: Enrichr library IDG Drug Targets 2022
Set type: protein targets of a drug or compound
Resource: https://drugcentral.org/

Genes (22):
- AOX1 (aldehyde oxidase 1)
- CCKBR (cholecystokinin B receptor)
- CHRM1 (cholinergic receptor muscarinic 1)
- CHRNA4 (cholinergic receptor nicotinic alpha 4 subunit)
- CHRNA7 (cholinergic receptor nicotinic alpha 7 subunit)
- CHRNB2 (cholinergic receptor nicotinic beta 2 subunit)
- HTR1B (5-hydroxytryptamine receptor 1B)
- HTR1D (5-hydroxytryptamine receptor 1D)
- HTR2A (5-hydroxytryptamine receptor 2A)
- HTR2B (5-hydroxytryptamine receptor 2B)
- HTR2C (5-hydroxytryptamine receptor 2C)
- HTR3A (5-hydroxytryptamine receptor 3A)
- HTR3B (5-hydroxytryptamine receptor 3B)
- HTR4 (5-hydroxytryptamine receptor 4)
- KCNH2 (potassium voltage-gated channel subfamily H member 2)
- OPRM1 (opioid receptor mu 1)
- SIGMAR1 (sigma receptor chaperone 1)
- SLC22A1 (solute carrier family 22 member 1)
- SLC22A2 (solute carrier family 22 member 2)
- SLC22A3 (solute carrier family 22 member 3)
- SLC47A1 (solute carrier family 47 member 1)
- SLC47A2 (solute carrier family 47 member 2)
